protein-containing complex binding
Homo sapiens, Gene Ontology annotations

Binding to a macromolecular complex.

Identifier: GO:0044877
Synonyms: protein complex binding
Parent terms: is a binding
Child terms with annotated genes: complement component C1q complex binding (8); type I interferon receptor binding (15); integrin binding (152); collagen binding (66); anaphase-promoting complex binding (9); immunoglobulin binding (28); MHC protein complex binding (37); spectrin binding (28); nucleosome binding (76); G-protein beta/gamma-subunit complex binding (23); mismatch repair complex binding (11); heterotrimeric G-protein binding (7); Fc-gamma receptor I complex binding (3); AP-2 adaptor complex binding (8); AP-1 adaptor complex binding (5); AP-3 adaptor complex binding (22); mediator complex binding (5); BLOC-2 complex binding (2); T cell receptor binding (12); ribonucleoprotein complex binding (184); activin binding (11); actin filament binding (198); transcription factor TFIIH holo complex binding (1); NuA4 histone acetyltransferase complex binding (1); TAP complex binding (3); oligosaccharyltransferase complex binding (1); BBSome binding (2); GARP complex binding (1); TSC1-TSC2 complex binding (2); fibrinogen binding (7); proteasome binding (18); dynein complex binding (24); protein-lipid complex binding (32); Arp2/3 complex binding (15); GATOR1 complex binding (1); IkappaB kinase complex binding (2); Sec61 translocon complex binding (1); P-TEFb complex binding (4); intraciliary transport particle A binding (3); intraciliary transport particle B binding (6); NuRD complex binding (3); mitochondrial proton-transporting ATP synthase complex binding (2); mRNA cap binding complex binding (4); BAT3 complex binding (4); beta-catenin destruction complex binding (2); TORC2 complex binding (5); proteasome core complex binding (1); proteasome regulatory particle binding (2); MCM complex binding (1); retromer complex binding (10); SCF ubiquitin ligase complex binding (1); CCR4-NOT complex binding (4); exon-exon junction complex binding (1)
Aspect: molecular function
Further genes annotated only to more specific terms: 939
Evidence codes: IBA biological aspect of ancestor; IDA direct assay; IEA electronic annotation; IMP mutant phenotype; IPI physical interaction; ISS sequence or structural similarity; TAS traceable author statement

Genes annotated directly (164):
- VPS33B: enables, IPI with AP-3 adaptor complex PMID:21411634; IPI with clathrin complex PMID:21411634
- RIPK3: enables, IMP (has input RIPK1; has input MLKL; has input PGAM5; part of positive regulation of necroptotic process) PMID:22265414
- HELB: enables, IPI with ComplexPortal:CPX-2087 PMID:12181327
- RAP1B: enables, IDA PMID:23209302
- MYC: enables, IDA PMID:18987311
- DCLRE1B: enables, IPI with ComplexPortal:CPX-152 PMID:18202258
- SAMTOR: enables, IDA (has input GATOR1 complex; has input KICSTOR complex; part of negative regulation of TORC1 signaling; part of cellular response to amino acid starvation) PMID:29123071
- CEP131: enables, IDA PMID:24550735
- WRAP53: enables, IDA (has input chaperonin-containing T-complex) PMID:25467444
- FZD4: enables, IPI with ComplexPortal:CPX-1134 PMID:18234671
- PSG9: enables, IDA (has input large latent transforming growth factor-beta complex) PMID:27389696
- SF3B3: enables, IPI with ComplexPortal:CPX-900 PMID:11564863
- PSMG4: enables, IEA; ISS PMID:17707236
- EPOP: enables, ISS; IEA
- NDUFA9: enables, IDA PMID:23209302; IBA
- DERL1: enables, IPI with signal recognition particle receptor complex PMID:26565908
- TELO2: enables, IDA PMID:20864032; IEA
- KCTD2: enables, IDA PMID:23209302
- FBN1: enables, IPI with ITGB3 PMID:15062093
- APPL2: enables, IPI with ComplexPortal:CPX-880 PMID:15016378
- CIRSR: enables, IDA (has input histone deacetylase complex) PMID:9874765
- ACD: enables, IPI with ComplexPortal:CPX-2129 (part of telomerase inhibitor activity) PMID:25172512
- TBC1D5: enables, IDA (has input retromer complex) PMID:19531583
- NSF (N-ethylmaleimide sensitive factor, vesicle fusing ATPase): enables, IDA PMID:15613468; ISS (has input synaptobrevin 2-SNAP-25-syntaxin-1a complex; part of SNARE complex disassembly)
- DERL2: enables, IPI with signal recognition particle receptor complex PMID:26565908
- INCA1 (inhibitor of CDK, cyclin A1 interacting protein 1): enables, IPI with ComplexPortal:CPX-2005 PMID:15159402
- MTHFR: enables, IPI with ComplexPortal:CPX-2007 PMID:24769206
- CDKN1C: enables, IPI with ComplexPortal:CPX-2006 PMID:11746698
- CLU (clusterin): enables, IPI with ComplexPortal:CPX-1180 PMID:22179788; IPI with ComplexPortal:CPX-1180, APP PMID:23106396
- TFRC: enables, IPI with ComplexPortal:CPX-3269 PMID:23016877
- TULP3: enables, IDA PMID:20889716
- TERF2 (telomeric repeat binding factor 2): enables, IPI with ComplexPortal:CPX-478 PMID:14690602; IPI with ComplexPortal:CPX-1993 (occurs in chromosome, telomeric region) PMID:24095731; IEA
- NUMA1: enables, IDA (has input cohesin complex; part of mitotic spindle assembly) PMID:11590136
- IST1: enables, IDA (has input ESCRT I complex) PMID:19129479
- DAB2IP: enables, IDA PMID:19903888
- RNF185: enables, IPI with DERL1 (has input Derlin-1 retrotranslocation complex) PMID:24019521
- WRN: enables, IDA PMID:10783163
- USF1: enables, IPI with ComplexPortal:CPX-688 PMID:27141965; IPI with SMARCA1 PMID:27141965; IEA
- NDUFA8: enables, IDA PMID:23209302
- SLC25A46: enables, IDA (has input EMC complex) PMID:27390132
- PRNP: enables, IPI with ComplexPortal:CPX-1134 PMID:23386614; ISS (has input UniProtKB:P12023-PRO_0000000118; part of negative regulation of long-term synaptic potentiation); IEA
- APOE: enables, IDA (has input ComplexPortal:CPX-1134) PMID:25207746
- XRCC5: enables, IPI with ComplexPortal:CPX-17 PMID:12377759
- GGA3: enables, IDA (has input LAPTM5) PMID:17116753
- XPC: enables, IDA (has input transcription factor TFIIH holo complex) PMID:11259578
- RRAS: enables, IDA PMID:23209302
- TREM2: enables, IPI with ComplexPortal:CPX-1120 PMID:29518356
- DHX34: enables, IPI with SMG8, SMG1, SMG9 PMID:26841701
- ITGB1: enables, IPI with ITGA2, CDH17 (part of integrin-mediated signaling pathway) PMID:25336636; IEA
- PRKN: enables, IPI with RNF31 (has input LUBAC complex) PMID:23453807; IEA
- RAP1A: enables, IDA PMID:23209302
- INSR: enables, IPI with ComplexPortal:CPX-1134 (part of insulin receptor signaling pathway) PMID:19406747
- AGER: enables, IPI with ComplexPortal:CPX-1120 PMID:29518356
- CDKN1B: enables, IPI with ComplexPortal:CPX-2006 PMID:15024385; IPI with ComplexPortal:CPX-2006 PMID:8684460
- VIPAS39: enables, IDA (has input HOPS complex) PMID:19109425
- DDB1: enables, IPI with ComplexPortal:CPX-900 PMID:11564863
- CALCA: enables, IDA PMID:14722252
- CBX5: enables, IDA PMID:19617346
- WDR47: enables, IDA (has input microtubule associated complex) PMID:22523538
- FCGR2B: enables, IPI with ComplexPortal:CPX-1134 (occurs in Ammon's horn) PMID:23921129
- SESN2 (sestrin 2): enables, IPI with GATOR2 complex PMID:25263562; IPI with GATOR2 complex PMID:25457612; IPI with GATOR2 complex PMID:26586190; IPI with GATOR2 complex PMID:26612684
- NACC2: enables, IPI with ComplexPortal:CPX-880 PMID:22926524
- ULK1: enables, IPI with RPTOR PMID:19211835
- VPS4A: enables, IPI with ComplexPortal:CPX-329 PMID:18606141
- NRAS: enables, IDA PMID:23209302
- TSG101: enables, IDA PMID:16973552
- LZTFL1: enables, IDA PMID:24550735; IEA
- CDKN1A: enables, IPI with ComplexPortal:CPX-2006 PMID:8876165
- PCNA: enables, IDA (has input delta DNA polymerase complex) PMID:11595739
- GNB2: enables, IDA PMID:23209302
- RNF5: enables, IPI with DERL1 (has input Derlin-1 retrotranslocation complex) PMID:24019521
- SHANK1 (SH3 and multiple ankyrin repeat domains 1): enables, ISS; IEA
- CARMIL2: enables, IDA PMID:26466680
- ZFP36: enables, IPI with RNA decapping complex PMID:16364915
- GNB4: enables, IDA PMID:23209302
- RAC1: enables, IDA (has input SCAR complex) PMID:21107423
- NUF2: enables, IBA
- STRN: enables, IDA PMID:18782753; IEA
- CNOT12: enables, IPI with ComplexPortal:CPX-1993 PMID:25749521
- EPCAM: enables, IDA PMID:19136966
- ATM (ATM serine/threonine kinase): enables, IDA PMID:15790808
- PFKP: enables, IDA PMID:23209302
- IP6K2: enables, IDA (has input TTT Hsp90 cochaperone complex) PMID:24657168
- APPL1: enables, IPI with ComplexPortal:CPX-880 PMID:15016378
- NCKAP1L: enables, IDA PMID:16417406
- SLF2: enables, IPI with SMC5 PMID:25931565; IPI with SMC6 PMID:25931565
- MLKL: enables, IDA (has input RIPK1; has input RIPK3; has input PGAM5; part of necroptotic process) PMID:22265414
- CRIPT: enables, ISS; IEA
- SPATA2: enables, IDA PMID:27545878
- KRAS: enables, IDA PMID:23209302
- ING2: enables, IDA PMID:18334480
- RAD18: enables, IPI with SMC5 PMID:25931565; IPI with SMC6 PMID:25931565
- CD36: enables, IPI with ComplexPortal:CPX-1120 PMID:29518356
- EPHB2: enables, ISS (has input ComplexPortal:CPX-1120; has input ComplexPortal:CPX-1134; has input ComplexPortal:CPX-1062; has input ComplexPortal:CPX-1070); IEA
- DERL3: enables, IPI with signal recognition particle receptor complex PMID:26565908
- TSHR: enables, IDA PMID:12045258
- TUB: enables, IDA PMID:20889716
- GRIN1: enables, ISS (occurs in synaptic membrane; occurs in forebrain; positively regulates calcium ion transport into cytosol; occurs in synaptic membrane; occurs in forebrain)
- LRP1: enables, IDA PMID:8626514; IEA
- CAV1: enables, IPI with VCP (has input ComplexPortal:CPX-137) PMID:24089527
- HMBOX1: enables, IPI with ComplexPortal:CPX-1993 PMID:23685356; IEA
- GNB1: enables, IDA PMID:23209302
- MCM9: enables, IDA (has input Mre11 complex) PMID:26215093
- CAPG: enables, IDA (has input RAN; has input NUTF2) PMID:18266911
- AJAP1: enables, IDA (occurs in epithelial cell; occurs in adherens junction; has input CTNNB1; has input CDH1) PMID:14595118
- KCTD5: enables, IDA PMID:23209302
- CARMIL1: enables, IDA PMID:16054028; IEA
- TEPSIN: enables, IDA (has input AP-4 adaptor complex) PMID:22472443; IDA (has input AP-4 adaptor complex) PMID:26756312
- XRCC6: enables, IPI with ComplexPortal:CPX-17 PMID:12377759
- CRB2: enables, IMP (has input gamma-secretase complex) PMID:20299451
- CRYAB: enables, IPI with ComplexPortal:CPX-1180 PMID:23106396
- NOD2: enables, IPI with ComplexPortal:CPX-1870 PMID:17337451
- SLF1: enables, IPI with SMC6 PMID:25931565
- CTBP2: enables, IPI with CDK7, CCNH PMID:23393140
- STRN4: enables, IDA PMID:18782753; IEA
- HNRNPU: enables, IDA PMID:19617346
- PSMG3: enables, IDA (has input proteasome core complex, alpha-subunit complex) PMID:17189198; IEA
- TSSC4 (tumor suppressing subtransferable candidate 4): enables, IDA (has input Prp19 complex) PMID:34131137
- MLC1: enables, IDA (occurs in brain; occurs in astrocyte) PMID:17628813
- PEX6: enables, IDA PMID:16854980; IEA
- SCFD1: enables, ISS (has input COG complex)
- FZD5: enables, IPI with ComplexPortal:CPX-1134 PMID:18234671
- PEX26: enables, IDA PMID:16854980; IEA
- COXFA4 (cytochrome c oxidase associated subunit FA4): enables, IDA PMID:23209302
- RIPK1: enables, IDA (has input RIPK3; has input MLKL; has input PGAM5; part of necroptotic process) PMID:22265414; IEA
- VPS4B: enables, IDA (has input ESCRT III complex) PMID:18687924
- DEPDC5: enables, IDA (has input RRAGA; has input RRAGB) PMID:23723238
- CDCA5 (cell division cycle associated 5): enables, IDA (has input cohesin complex) PMID:15837422
- TULP2: enables, IDA PMID:20889716
- SPAST: enables, TAS (has input ESCRT III complex) PMID:28242692
- CHMP6: enables, IDA PMID:16973552
- LCA5: enables, IDA PMID:21606596
- NAPA: enables, ISS (has input synaptobrevin 2-SNAP-25-syntaxin-1a complex; part of SNARE complex disassembly); IEA
- RPTOR: enables, IPI with ULK1 PMID:19211835
- POLDIP3: enables, IPI with ComplexPortal:CPX-1941 PMID:18423201; IPI with transcription export complex PMID:20844015; IPI with transcription export complex PMID:22928037
- PINK1: enables, IMP (has input TOMM7; has input mitochondrial outer membrane translocase complex) PMID:24270810
- PINX1: enables, IPI with ComplexPortal:CPX-152 PMID:18202258
- CIITA: enables, IDA PMID:17493635
- UPF1: enables, IPI with SMG8, SMG1, SMG9 PMID:26841701
- WIZ: enables, IDA (has input histone methyltransferase complex) PMID:16702210; IEA
- ERCC5: enables, IDA (has input transcription factor TFIIH holo complex) PMID:11259578
- CDC42BPB: enables, IPI with UniProtKB:A0AV58, UniProtKB:Q8C079, SIKE1 (has input FAR/SIP/STRIPAK complex) PMID:25743393
- BRK1 (BRICK1 subunit of SCAR/WAVE actin nucleating complex): enables, IPI with SCAR complex PMID:18560548; IEA
- ADM2: enables, IDA PMID:20596610
- NOD1: enables, IPI with ComplexPortal:CPX-1870 PMID:17337451
- CNTF: enables, IPI with CRLF-CLCF1 complex PMID:10966616
- DNAJA3: enables, IDA (has input I-kappaB/NF-kappaB complex) PMID:15601829
- ITGA2: enables, IPI with ITGB1, CDH17 (part of integrin-mediated signaling pathway) PMID:25336636; IEA
- NASP: enables, IDA (has input UniProtKB:P62805; has input UniProtKB:P68431; has input UniProtKB:P62805; has input UniProtKB:P84243) PMID:25615412
- MB21D2: enables, IDA PMID:23209302
- TLR2: enables, IPI with ComplexPortal:CPX-1134 (occurs in microglial cell) PMID:22198949
- DDB2: enables, IPI with ComplexPortal:CPX-900 PMID:11564863
- SCAMP5: enables, IDA (has input SNARE complex) PMID:19234194
- PEX1: enables, IDA PMID:16854980; IEA
- LILRB2: enables, IPI with ComplexPortal:CPX-1134 PMID:24052308
- DET1: enables, IDA PMID:14739464
- NDUFAF2: enables, IDA (has input respiratory chain complex I) PMID:16200211
- ADRB2: enables, IPI with ComplexPortal:CPX-1070 (occurs in external side of plasma membrane) PMID:20395454
- CAV3: enables, IDA PMID:10988290
- SLC25A3: enables, IDA PMID:23209302
- ATG101 (autophagy related 101): enables, IPI with ATG13 PMID:19597335
- SKIL: enables, IDA PMID:18334480
- STRN3: enables, IDA PMID:18782753; IEA
- FBLN1: enables, IPI with ComplexPortal:CPX-1922 (occurs in blood plasma) PMID:7642629

Genes annotated directly: enables, IEA (171):
ABCC9 ADORA1 ADORA2A AFG2A AFG2B AMIGO3 AMOTL2 ANKRD54 AP2B1 ARHGAP35 ARNT2 ARPC1B ATF1 ATP5ME ATP5PO ATP6V1B1 BAG3 BAK1 BCL10 BECN2 BIN1 BIRC2 BIRC3 BOK C8A
C8B CAPN2 CASP3 CASP8 CCDC146 CCND1 CD63 CDK5RAP2 CEBPE CFLAR CHUK CIB2 CLNK CLTA CNGB1 COG2 CPS1 CTNNA1 CTSH DAG1 DISC1 DMD DRD2 DYNLL1 DYNLL2
ECM2 ENO2 EPHB1 FADD FLNA FLT3 FMR1 FOS FRRS1L FYN GABRR1 GLRB GTSF1L GUCY1B1 HADHB HCLS1 HCN2 HES1 HEXB HNRNPAB HTR2A IDE IL12B INHA INHBA
ITGAL ITGAM ITGB2 KAT6B KCNH5 KCNIP2 KHDRBS1 KIF3A KIF5B KRT19 LIN37 LYN MAFB MAP1B MAP2K1 MAPK8IP2 MCRIP2 MCUR1 MED1 MTOR MTTP MYO10 NCK2 NCOA1 NCOR2
NECTIN1 NEFL NFE2L1 NME4 NPAS4 NPLOC4 NR0B2 NTSR1 NUP58 NVL OCA2 P2RX1 P2RX6 P4HB PAFAH1B1 PAFAH1B2 PAFAH1B3 PANX1 PANX2 PDGFRA PDX1 PDZK1 PPARA PPP1CA PPP1CC
PPP1R9B PPP2R2A PPP5C PRICKLE1 PRKAA1 PRKAG1 PRMT5 PRR7 PTCH1 PTPRF RANBP2 RBP4 RS1 SCAP SIN3A SIX2 SLC27A5 SLC34A1 SLC3A1 SLC6A3 SMAD4 SPATA33 SPTBN1 SQSTM1 SREBF1
STX1A STXBP3 TAB1 TGFB1 THRA TOP1 TRAF2 TSNAX TSSK1B TSSK2 TSSK4 TSSK6 TTR TUBA1A TUBB TWF1 TXNRD2 UQCRC1 UTRN VCP YWHAB

Genes annotated directly: enables, ISS (4):
- DLG4 (discs large MAGUK scaffold protein 4)
- DLGAP1 (DLG associated protein 1)
- PRMT2 (protein arginine methyltransferase 2)
- RPH3A (rabphilin 3A)

Shown not to apply (1):
- SESN2 : enables, IPI with GATOR2 complex PMID:26449471

Complexes and other annotated entities (1):
- Ku70:Ku80 complex: enables, IPI with ComplexPortal:CPX-1993 PMID:24095731
